GO term: ursodeoxycholate 7-beta-dehydrogenase (NAD+) activity
Species: Sus scrofa
Database: Gene Ontology annotations
Description: Catalysis of the reaction: NAD+ + ursodeoxycholate = 7-oxolithocholate + H+ + NADH.
Identifier: GO:0106283
Parent terms: is a steroid dehydrogenase activity, acting on the CH-OH group of donors, NAD or NADP as acceptor
Aspect: molecular function
Evidence codes: IEA electronic annotation

Genes annotated directly (1):
- HSD17B10 (hydroxysteroid 17-beta dehydrogenase 10): enables, IEA
